GO term: arginine binding
Species: Mus musculus
Database: Gene Ontology annotations
Description: Binding to 2-amino-5-(carbamimidamido)pentanoic acid.
Identifier: GO:0034618
Synonyms: Arg binding
Parent terms: is a amino acid binding; is a carboxylic acid binding; is a cation binding
Aspect: molecular function
Evidence codes: IBA biological aspect of ancestor; IDA direct assay; IEA electronic annotation; ISO sequence orthology; ISS sequence or structural similarity

Genes annotated directly (7):
- Castor1 (cytosolic arginine sensor for mTORC1 subunit 1): enables, ISS; IBA; IEA; ISO
- Nos2 (nitric oxide synthase 2, inducible): enables, IDA PMID:9271491
- Nos3 (nitric oxide synthase 3, endothelial cell): enables, IEA; ISO
- Rars1 (arginyl-tRNA synthetase 1): enables, ISO; IEA
- Slc38a9 (solute carrier family 38, member 9): enables, ISS
- Slc7a6 (solute carrier family 7 (cationic amino acid transporter, y+ system), member 6): enables, ISS; IEA; ISO
- Tm4sf5 (transmembrane 4 superfamily member 5): enables, ISO
